methionine-tRNA ligase activity
Saccharomyces cerevisiae S288C, Gene Ontology annotations

Catalysis of the reaction: ATP + L-methionine + tRNA(Met) = AMP + diphosphate + L-methionyl-tRNA(Met).

Identifier: GO:0004825
Synonyms: methionyl-tRNA synthetase activity
Parent terms: is a aminoacyl-tRNA ligase activity
Aspect: molecular function
Evidence codes: IBA biological aspect of ancestor; IDA direct assay; IEA electronic annotation; IMP mutant phenotype; NAS non-traceable author statement

Genes annotated directly (2):
- MSM1 (methionine--tRNA ligase MSM1): enables, IMP PMID:2645139; IEA; IBA
- MES1 (methionine--tRNA ligase MES1): enables, IDA PMID:3312199; IEA; IBA

Complexes and other annotated entities (1):
- Methionyl glutamyl tRNA synthetase complex: enables, NAS PMID:11069915
